microRNA set: Endocrine Cells
Species: Homo sapiens
Database: miEAA, miRWalk Organs mature

microRNAs (1):
hsa-miR-375-3p
